Gene set: GOBP_RETINA_DEVELOPMENT_IN_CAMERA_TYPE_EYE
Species: Mus musculus
Database: MSigDB 2026.2.Mm, GO biological process
Description: retina development in camera-type eye
Exact source: GO:0060041

Members (213):
Foxn4, Bax, Bbs4, Neurod1, Ptn, Psen1, Mir24-2, Ret, Dll4, Dcx, Lhx2, Rpgr, Vstm4, Dll1, Gnat1, Fos, Lama1, Rarg, Grk1, Lrit1, Mfrp, Tgfb1, Dlx2, Elp6, Crx,
Dscam, Jmjd6, Impg2, Myh10, Mir182, Tbc1d32, Prox1, Bhlhe23, Rab11fip4, Bbs10, Acvrl1, Crb2, Arhgef15, Hif1a, Xrn2, Atoh7, Cabp4, Slc17a8, Clic4, Ski, Ahi1, Sox2, Pax4, Mir23a, Rbp4,
Nphp4, Pfdn5, Calb1, Gnat2, Clcn2, Irx5, Mir183, Pde6c, Dio3, Pdgfra, Sdk1, Mir23b, Six3, Tmem135, Nectin3, Cln8, Arsg, C3, Rdh13, Rd3, Mir96, Prcd, Pdgfrb, Pde6a, Rpe65,
Grn, Lhx1, Nfix, Cnga3, Usp45, Ache, Pou4f2, Mfsd8, Trpm1, Neurod4, Nr2e1, Sdk2, Cldn3, Prph2, Slc4a5, Cdon, Irx6, Hps1, Fjx1, Lpcat1, Rpgrip1, Ptf1a, Vsx1, Hipk1, Rho,
Casp2, Mdm1, Acvr2b, Mir124a-2, Rpl24, Bmpr1b, Serpinf1, Smarcd3, Mir218-1, Hcn1, Sox9, Atp2b4, Scaper, Prox2, Tspan12, Mir124a-1, Mllt11, Pax6, Cgnl1, Tgif2, Pax2, Nectin1, Rhoj, Rom1, Smarca4,
Vax2, Nphp1, Arl6, Cfh, Ihh, Mir27a, Col4a1, Ptprm, Mfsd2a, Mir218-2, Agtpbp1, Cyp1b1, Alms1, Lamb2, Nrl, Mir24-1, Ndp, Rs1, Casz1, Nr2e3, Actl6a, Crb1, Naglu, Tfap2b, Rp1l1,
Prdm1, Gpm6a, Cacna1f, Zhx2, Lrp5, Ccdc66, Vsx2, Med1, Fat3, Samd11, Man2a1, Capsl, Dlx1, Prom1, Slc1a1, Rorb, Bmpr2, Bbs1, Apc, Atp8a2, Opn4, Thy1, Gnb1, Large1, Nfia,
Hipk2, Zfp513, Lrp6, Pde6b, Pdgfb, Rp1, Cfd, Tulp1, Tgfb2, Tub, Mir27b, Lif, Chd7, Fzd4, Samd7, Rarb, Megf11, Nfib, Slc38a8, Bsg, Grm6, Dram2, Bhlhe22, Uchl3, Lamc3,
Cldn19, Tgif1, Ntrk2, Sox8, Slc4a7, Ttll5, Tcirg1, Ikzf1, Cep290, Celf4, Ttc8, Nrp1, Mertk
